# Ccdc25

Organism: Mus musculus
Source: miEAA, miRTarBase mature

microRNAs (8):
- mmu-miR-3070-2-3p
- mmu-miR-3070-3p
- mmu-miR-324-3p
- mmu-miR-326-3p
- mmu-miR-330-5p
- mmu-miR-342-3p
- mmu-miR-3473d
- mmu-miR-674-5p
